gastrulation
Homo sapiens, Harmonizome dataset GO Biological Process Annotations 2015

A complex and coordinated series of cellular movements that occurs at the end of cleavage during embryonic development of most animals. The details of gastrulation vary from species to species, but usually result in the formation of the three primary germ layers, ectoderm, mesoderm and endoderm. (Gene Ontology, GO_0007369)

Link: http://amigo.geneontology.org/amigo/term/GO:0007369
Set type: biological process

Genes (43):
TENM4, FRS2, LRP5, CRIPTO, PLPP3, ACVR2A, ZBTB17, ACVR2B, SUPT20H, ACVR1, ARFRP1, GSC, WNT8B, DLD, SMAD2, RPS6, MIXL1, MESP1, EXT1, CFC1, TGFBR2, APLNR, NSD1, UGDH, NAT8B,
CFC1B, HIRA, DACT1, CTNNB1, TP53, CUL3, FGF8, LHX1, LDB1, SMAD4, LRP6, GATA4, RNF2, SYF2, CHRD, CER1, RACK1, AMOT
